Organism: Homo sapiens
Source: Enrichr library BioPlex 2017
Set type: proteins that physically interact with the named protein or belong to its complex
Resource: http://bioplex.hms.harvard.edu/

Genes (15):
- ALOX5 (arachidonate 5-lipoxygenase)
- AVIL (advillin)
- C6orf118 (chromosome 6 open reading frame 118)
- C6orf141 (chromosome 6 open reading frame 141)
- CCDC183 (coiled-coil domain containing 183)
- CDC16 (cell division cycle 16)
- ENPP6 (ectonucleotide pyrophosphatase/phosphodiesterase 6)
- IL17RA (interleukin 17 receptor A)
- JADE2 (jade family PHD finger 2)
- JUNB (JunB proto-oncogene, AP-1 transcription factor subunit)
- NCAPH2 (non-SMC condensin II complex subunit H2)
- TEDC2 (tubulin epsilon and delta complex 2)
- TPTE2 (transmembrane phosphoinositide 3-phosphatase and tensin homolog 2)
- TRAK2 (trafficking kinesin protein 2)
- TUBE1 (tubulin epsilon 1)

Set: C14orf80
